# GTPase regulator activity

Organism: Bos taurus
Source: Gene Ontology annotations
Aspect: molecular function
Further genes annotated only to more specific terms: 376
Evidence codes: IEA electronic annotation

Binds to and modulates the activity of a GTPase.

Genes annotated directly: enables, IEA (13):
- CHN2 (chimerin 2)
- GPSM1 (G protein signaling modulator 1)
- GPSM2 (G protein signaling modulator 2)
- HMGCR (3-hydroxy-3-methylglutaryl-CoA reductase)
- KRIT1 (KRIT1 ankyrin repeat containing)
- PBX2 (PBX homeobox 2)
- PCP2 (Purkinje cell protein 2)
- RALGDS (ral guanine nucleotide dissociation stimulator)
- RAP1GAP (RAP1 GTPase activating protein)
- RCC1 (regulator of chromosome condensation 1)
- RGS12 (regulator of G protein signaling 12)
- RGS14 (regulator of G protein signaling 14)
- SYDE1 (synapse defective Rho GTPase homolog 1)

Identifier: GO:0030695
Parent terms: is a nucleoside-triphosphatase regulator activity
Child terms with annotated genes: guanyl-nucleotide exchange factor activity (198); guanyl-nucleotide exchange factor adaptor activity (1); GDP-dissociation inhibitor activity (13); GTPase inhibitor activity (3); GTPase activator activity (195)
